Organism: Homo sapiens
Source: Enrichr library PFOCR Pathways 2023
Set type: genes read from a pathway figure of a published paper
Resource: https://pfocr.wikipathways.org/

Genes (15):
- BAD (BCL2 associated agonist of cell death)
- CRK (CRK proto-oncogene, adaptor protein)
- ELK1 (ETS transcription factor ELK1)
- FAS (Fas cell surface death receptor)
- G6PC1 (glucose-6-phosphatase catalytic subunit 1)
- GRB2 (growth factor receptor bound protein 2)
- INS (insulin)
- INS2
- INSR (insulin receptor)
- MTOR (mechanistic target of rapamycin kinase)
- PDK1 (pyruvate dehydrogenase kinase 1)
- PDK2 (pyruvate dehydrogenase kinase 2)
- RHEB (Ras homolog, mTORC1 binding)
- TSC1 (TSC complex subunit 1)
- TSC2 (TSC complex subunit 2)

Gene set: PMC6166072 F6
Study: PMC6166072
